# metanephric nephron tubule formation

Organism: Homo sapiens
Source: miEAA, miRPathDB GO Biological process mature

microRNAs (1):
hsa-miR-199a-5p
